Autoimmune Thyroid Disease
Homo sapiens, Harmonizome dataset DisGeNET Gene-Disease Associations

disease cluster belonging to disease group immune (Genetic Association Database)

Link: https://www.disgenet.org/browser/0/1/0/C0178468
Set type: disease
Association: gene-disease associations curated from genetic association studies
Measurement: genetic association by data aggregation from genome-wide association and other genetic association studies

Genes (102):
AIRE, BANK1, BLK, CCL3, CD226, CD274, CD28, CD80, CD86, CRYGD, CSN2, CTLA4, CXCL10, CXCL12, DICER1, DNASE1, DNMT1, DNMT3A, DNMT3B, EBI3, EGLN2, ENAH, FAS, FCRL3, FLNB,
FOXP3, GAD1, GJA1, GNAS, HESX1, HLA-C, HLA-DOA, HLA-DPB1, HLA-DQA1, HLA-DQB1, HLA-DRB1, HLA-G, HSPA1A, HSPA1B, ICA1, ICOS, IFIH1, IFNA1, IFNA13, IFNG, IL10, IL12B, IL15, IL17A, IL18,
IL18R1, IL21, IL21R, IL22, IL23R, IL2RA, IL37, IL4, IL6, IRF8, ISG20, MAFA, MBL2, MCL1, MTNR1A, MTNR1B, MTRR, NFE2L2, NLRP1, NPPA, NUDT10, NUDT11, PTEN, PTGDS, PTPN22,
RAG2, RBM45, RNPC3, SIRT1, SLC12A3, SLC22A4, SLC26A4, SLC30A10, SLC30A8, SLC5A5, SPP1, STAT3, TG, TGFB1, TGM2, THRB, TLR10, TMSB4X, TNF, TNFRSF12A, TNFRSF18, TPO, TRAF1, TSHR, UBASH3A,
VDR, ZFAT
